Organism: Homo sapiens
Source: Enrichr library Rare Diseases AutoRIF ARCHS4 Predictions
Set type: genes associated with a disease
Resource: https://amp.pharm.mssm.edu/geneshot/

Genes (200):
ACTN4, ADAM15, ADAM9, ADCY6, ADIPOQ, AGRN, AHNAK, AHNAK2, AKT1, ALS2CL, ANKRD52, ANO6, AOC3, APP, ARAP3, ARHGAP35, ARHGEF17, ARHGEF40, ARHGEF5, BCAM, BCAR1, BCL9L, BLTP2, BMP1, BOK,
CAST, CCDC3, CD151, CDC42BPB, CDC42BPG, CDH1, CDH3, CDK13, CELSR1, CEP170B, CHST3, CIC, CIDEC, CNOT12, COL17A1, COL18A1, COL4A2, CPD, CTNNA1, CTNND1, CUEDC1, DAB2IP, DAG1, DDR1, DGAT2,
DOCK1, DOCK6, DSC3, DSP, DVL3, ECE1, EPAS1, EPHB4, EPN3, EPPK1, ERF, ERGIC1, EVPL, FLII, FLNA, FOSL2, FZD4, GAA, GBF1, GNS, GPAM, GPC1, GPD1, GPR107, H6PD,
HDLBP, IFFO2, IGF2R, INPPL1, INTS1, INTS3, IPMK, IRF6, IRS1, ITGA3, ITGAV, ITGB6, ITPR3, JAG1, JAG2, JUP, KDM5C, KIAA1671, KIF13A, KIF1C, KIRREL1, LAD1, LAMA5, LAMB2, LAMC1,
LDLR, LIPE, LRP1, LRP10, LRP5, LTBP3, MAP3K6, MARK2, MAVS, MCAM, MICALL1, MPRIP, MYH9, MYO1B, MYO1C, MYOF, NCOR2, NDST1, NECTIN1, NEURL1B, NFE2L1, NHSL3, NIBAN2, NOTCH3, NUMA1,
PC, PCDH1, PCNX3, PDGFRB, PERP, PHRF1, PIEZO1, PKP1, PKP3, PLEC, PLEKHG3, PLIN1, PLXNA1, PLXNB2, PNPLA2, PPL, PPP1R13L, PRR12, PRRC2B, PTGFRN, PTHLH, PTPN23, PTPRF, PTPRK, PTPRS,
RAI1, RHOB, RRBP1, RXRA, SACK1H, SASH1, SCRIB, SDC1, SEC16A, SELENON, SEMA3F, SEMA3G, SEMA4B, SERINC2, SH3PXD2B, SIK2, SIN3B, SKI, SLC12A4, SLC12A7, SLC4A2, SLC9A1, SNX33, SPINT1, SPTBN1,
SREBF1, SSH3, SULF2, TANC1, TAOK2, TBC1D9B, THSD4, TINAGL1, TJP1, TMEM127, TNRC18, TNS1, TNS2, TP63, TRARG1, TRIM29, TRIM8, TRIO, UPF1, VPS13D, WWC1, YAP1, ZBTB4, ZDHHC5, ZSWIM8

Set: Spondylocostal dysostosis 2
